normal premeiotic DNA replication
Schizosaccharomyces pombe, PomBase single-locus phenotype annotations

A cellular process phenotype in which premeiotic DNA replication is normal.

Identifier: FYPO:0002043
Parent terms: is a normal DNA replication

Genes whose perturbation gives this phenotype (24):
- cdc18 (MCM loader): cdc18-K46 (unknown, Not assayed or wild type, Flow cytometry data) PMID:10888871
- cds1 (replication checkpoint kinase cds1): cds1delta (deletion, Flow cytometry data) PMID:10888871
- chk1 (protein kinase Chk1): chk1delta (deletion, Flow cytometry data) PMID:10888871
- mcm2 (MCM DNA helicase complex subunit Mcm2): cdc19-P1 (amino_acid_mutation, Not assayed or wild type, Flow cytometry data) PMID:10888871
- mcm4 (MCM DNA helicase complex subunit Mcm4): cdc21-M68 (unknown, Not assayed or wild type, Flow cytometry data) PMID:10888871
- mde2 (protein Mde2): mde2delta (deletion, Flow cytometry data) PMID:16169489
- mei2 (RNA-binding protein Mei2): mei2-33 (amino_acid_mutation, Not assayed or wild type, Flow cytometry data) PMID:7520368
- mei4 (DNA-binding forkhead transcription factor, meiotic Mei4): mei4delta (deletion, Flow cytometry data) PMID:9528784
- meu10 (GPI-anchored protein Meu10): meu10delta (deletion, Flow cytometry data) PMID:11895484
- meu14 (sporulation specific PIL domain protein Meu14): meu14delta (deletion, Flow cytometry data) PMID:12759375
- mfr1 (ubiquitin ligase Mfr1): mfr1delta (deletion, Flow cytometry data) PMID:11405625
- pat1 (serine/threonine protein kinase Ran1/Pat1): pat1-114 (amino_acid_mutation, Not assayed or wild type, Flow cytometry data) PMID:3870979
- rad3 (ATR checkpoint kinase Rad3): rad3delta (deletion, Flow cytometry data) PMID:10888871
- rad4 (BRCT domain protein Rad4): rad4-116 (amino_acid_mutation, Not assayed or wild type, Flow cytometry data) PMID:10888871
- rec10 (meiotic recombination protein Rec10): rec10-216 (amino_acid_mutation, Not assayed or wild type, Flow cytometry data) PMID:28469148; rec10-109 (amino_acid_mutation, Not assayed or wild type, Flow cytometry data) PMID:9136000; rec10-109 (amino_acid_mutation, Not assayed or wild type, Flow cytometry data) PMID:28469148
- rec12 (DNA topoisomerase type II (DSB-forming) Rec12/Spo11): rec12-117 (amino_acid_mutation, Not assayed or wild type, Flow cytometry data) PMID:9136000
- rec15 (meiotic recombination protein Rec15): rec15-124 (unknown, Not assayed or wild type, Flow cytometry data) PMID:9136000
- rec7 (meiotic recombination protein Rec7): rec7-102 (unknown, Not assayed or wild type, Flow cytometry data) PMID:9136000
- sme2 (ncRNA): sme2delta (deletion, Flow cytometry data) PMID:7520368
- spo4 (serine/threonine protein kinase (DDK family) Spo4): spo4delta (deletion, microscopy) PMID:11739743
- spo5 (meiotic RNA-binding protein 1): spo5delta (deletion, Flow cytometry data) PMID:16896214
- spo6 (Spo4-Spo6 kinase complex regulatory subunit Spo6): spo6delta (deletion, Flow cytometry data) PMID:10886372
- top2 (DNA topoisomerase II): top2-191 (unknown, Not assayed or wild type, Flow cytometry data) PMID:9763441
- ubi4 (ubiquitin): ubi4-H45 (amino_acid_mutation, Not assayed or wild type, Flow cytometry data) PMID:10623474
